fatty acid synthase complex
Candida albicans SC5314, Gene Ontology annotations

A multienzyme complex that catalyses the synthesis of fatty acids from acetyl CoA.

Identifier: GO:0005835
Synonyms: cytosolic FAS complex; cytosolic fatty acid synthase complex; cytosolic type I FAS complex; cytosolic type I fatty acid synthase complex; FAS complex; fatty acid synthetase complex
Parent terms: is a intracellular protein-containing complex; is a catalytic complex
Aspect: cellular component
Evidence codes: IBA biological aspect of ancestor; IMP mutant phenotype; ISS sequence or structural similarity

Genes annotated directly (1):
- FAS1 (tetrafunctional fatty acid synthase subunit): part of, IMP PMID:37369212; ISS PMID:8088535; IBA
